Gene set: acyl-CoA oxidase activity (GO:0003997)
Species: Caenorhabditis elegans
Database: WormEnrichr library GO Molecular Function AutoRIF Predicted zscore
Set type: genes predicted for the term from their co-expression with genes already linked to it

Genes (200):
C18E9.9, Y73B6BL.31, nhr-27, F56F10.1, nspg-10, cyp-37A1, idhg-2, F55H12.3, cyp-25A2, acs-5, nhr-8, clec-56, gpd-3, K02D10.1, fshr-1, F49E2.2, kola-5, F09F7.5, F35C8.5, bas-1, dhs-2, hacd-1, ges-1, acox-1.4, cpz-2,
ets-4, ipla-7, ttr-46, pcp-1, cbp-3, Y43C5A.2, pfas-1, gob-1, mdh-1, zip-3, dct-6, mmad-1, gta-1, alh-8, itx-1, acs-14, K11D9.3, clec-48, plc-2, pgp-3, saeg-1, hpo-34, ptr-24, lron-7, zipt-2.1,
cdr-6, hmit-1.3, catp-7, mxl-3, pmt-1, W04B5.3, nspg-6, itr-1, cah-3, nrfl-1, nhr-80, cest-25, clec-1, C31H5.6, str-176, F55A11.6, ttm-2, ifc-2, asp-2, fdr-1, atic-1, F59B1.2, C49A9.6, C05D2.8, clec-160,
bgal-2, gpd-2, M28.10, Y7A5A.1, smd-1, F09G2.1, ampd-1, hum-8, fard-1, vha-6, Y32F6A.4, nlp-40, K07E3.4, slc-17.6, dhs-28, lfe-2, clec-84, rskn-2, nhr-5, nspg-9, cpna-1, R07E3.1, cgt-2, T08B1.1, M04C3.1,
Y32F6B.1, cah-4, B0303.11, dhs-3, ipgm-1, hpd-1, F37C4.5, brp-1, T21C9.6, acl-12, T02C5.1, Y49E10.16, gcp-2.1, smp-2, Y51A2D.13, scav-1, F46H5.7, act-5, R09F10.1, aagr-2, ras-2, trak-1, lec-6, clh-1, C38H2.2,
C44H9.6, gba-1, del-6, ctl-2, eppl-1, sma-10, exc-15, C26B9.5, nspg-7.1, tre-3, R09H10.5, abt-4, fat-5, tre-4, nspg-13, ads-1, acox-1.1, flr-1, bcat-1, acl-7, lys-8, ZK1321.4, pmp-2, lec-5, pmp-4,
fat-4, nkb-3, ptr-13, acds-10, ZK1320.3, T21H3.1, C18B2.5, alh-12, asp-5, aagr-1, B0302.5, pod-2, tmem-135, srdh-1, lbp-6, tps-2, ZK550.6, ndg-4, klf-1, asp-3, hacl-1, PDB1.1, ttr-44, hpo-15, dhs-20,
pacs-1, got-1.2, T28F3.8, cnnm-2, F38B6.4, C46G7.2, ent-7, R10H10.3, F21A3.11, kola-2, F56D5.6, T19D12.2, pxmp-4, glt-1, elo-2, alh-1, C23H3.2, fat-2, F25E5.8, F42G2.2, T10B5.7, pbo-4, Y47G6A.5, ttr-41, zmp-4
